Organism: Arabidopsis thaliana
Source: Gene Ontology annotations
Aspect: biological process
Evidence codes: IGI genetic interaction; IMP mutant phenotype

Genes annotated directly (5):
- GLX2-1 (glyoxalase 2-1): acts upstream of or within, IMP PMID:24760003
- AT3G11490 (rac GTPase activating protein): involved in, IMP PMID:12065837
- ERF71 (Integrase-type DNA-binding superfamily protein): acts upstream of or within, IGI with ERF73 PMID:20113439
- AT4G33070 (Thiamine pyrophosphate dependent pyruvate decarboxylase family protein): involved in, IMP PMID:12805625
- ERF73 (Integrase-type DNA-binding superfamily protein): acts upstream of or within, IGI with ERF71 PMID:20113439

Further genes annotated to more specific terms (2):
- CP12-3 (CP12 domain-containing protein 3)
- CP12-2 (CP12 domain-containing protein 2)

GO term: response to anoxia
Any process that results in a change in state or activity of a cell or an organism (in terms of movement, secretion, enzyme production, gene expression, etc.) as a result of a stimulus indicating a decline in oxygen levels to trace amounts, <0.1%.
Identifier: GO:0034059
Synonyms: response to anoxic stress
Parent terms: is a response to stress; is a response to decreased oxygen levels
Child terms with annotated genes: cellular response to anoxia (3)
